microphthalmia
Mus musculus, Mouse Genome Informatics, Mammalian Phenotype annotations of single-gene genotypes

reduced average size of one or both eyes; generally refers to a congenital defect

Identifier: MP:0001297
Synonyms: decreased eye size; microphthalmos; small eyes
Parent terms: is a abnormal eye size
Child terms with annotated genes: posterior microphthalmia (1)

Genes whose perturbation gives this phenotype (425):
- Abhd11: Abhd11<em1(IMPC)Mbp>/Abhd11<em1(IMPC)Mbp>
- Abhd17c: Abhd17c<em1(IMPC)Mbp>/Abhd17c<em1(IMPC)Mbp>
- Abi2: Abi2<tm1Pen>/Abi2<tm1Pen> PMID:15572692
- Acot3 (acyl-CoA thioesterase 3): Acot3<em1(IMPC)Mbp>/Acot3<em1(IMPC)Mbp>
- Actg1 (actin, gamma, cytoplasmic 1): Actg1<tm1.1(KOMP)Vlcg>/Actg1<tm1.1(KOMP)Vlcg>
- Acvr2a: Acvr2a<tm1.1(KOMP)Vlcg>/Acvr2a<tm1.1(KOMP)Vlcg>
- Adam17 (a disintegrin and metallopeptidase domain 17): Adam17<woe>/Adam17<woe> PMID:20194968
- Adamts6: Adamts6<em1(IMPC)Mbp>/Adamts6<+>
- Adsl: Adsl<tm1b(KOMP)Wtsi>/Adsl<+>
- Aff4: Aff4<em1(IMPC)Mbp>/Aff4<em1(IMPC)Mbp>
- Agps: Agps<bs2>/Agps<bs2> PMID:16332269
- Akap13: Akap13<em1(IMPC)Mbp>/Akap13<em1(IMPC)Mbp>
- Aldh1a3: Aldh1a3<tm1b(KOMP)Wtsi>/Aldh1a3<tm1b(KOMP)Wtsi>
- Alkbh1: Alkbh1<tm1Klng>/Alkbh1<tm1Klng> PMID:21072209; Alkbh1<tm1Klng>/Alkbh1<+> PMID:21072209
- Alm: Alm/Alm<+> PMID:3209064
- Aloxe3: Aloxe3<em1(IMPC)Mbp>/Aloxe3<em1(IMPC)Mbp>
- Alx1: Alx1<em1Jian>/Alx1<em1Jian> PMID:35127681
- Ambn: Ambn<em1(IMPC)Mbp>/Ambn<em1(IMPC)Mbp>
- Amn: Amn<b2b2259Clo>/Amn<b2b2259Clo>
- Amt: Amt<em1(IMPC)Tcp>/Amt<em1(IMPC)Tcp>
- Anapc15: Anapc15<tm1.1(KOMP)Vlcg>/Anapc15<tm1.1(KOMP)Vlcg>
- Ankrd52: Ankrd52<em1(IMPC)J>/Ankrd52<em1(IMPC)J>
- Ap1s2: Ap1s2<em1(IMPC)Mbp>/Ap1s2<em1(IMPC)Mbp>
- Arhgap35: Arhgap35<tm1Jset>/Arhgap35<tm1Jset> PMID:11044403
- Asphd1: Asphd1<em1(IMPC)Ccpcz>/Asphd1<em1(IMPC)Ccpcz>
- Asxl1: Asxl1<tm1.2Iaai>/Asxl1<tm1.2Iaai> PMID:24218140
- Atf4: Atf4<tm1Tow>/Atf4<tm1Tow> PMID:11806972; Atf4<tm1Aki>/Atf4<tm1Aki> PMID:10096021; Atf4<tm1Jml>/Atf4<tm1Jml> PMID:10885750
- Atmin: Atmin<gpg6>/Atmin<gpg6> PMID:25294941; Atmin<m1H>/Atmin<m1H> PMID:25294941; Atmin<gpg6>/Atmin<m1H> PMID:25294941
- Atox1: Atox1<Gt(IRESBetageo)3Pgr>/Atox1<Gt(IRESBetageo)3Pgr> PMID:11391006
- Axin2: Axin2<tm1b(KOMP)Wtsi>/Axin2<tm1b(KOMP)Wtsi>
- b2b1511.1Clo: b2b1511.1Clo/b2b1511.1Clo
- b2b1511Clo: b2b1511Clo/b2b1511Clo
- b2b1827Clo: b2b1827Clo/b2b1827Clo
- b2b1941Clo: b2b1941Clo/b2b1941Clo
- b2b1963Clo: b2b1963Clo/b2b1963Clo
- b2b2012.1Clo: b2b2012.1Clo/b2b2012.1Clo
- b2b2012.2Clo: b2b2012.2Clo/b2b2012.2Clo
- b2b2012Clo: b2b2012Clo/b2b2012Clo
- b2b2025.2Clo: b2b2025.2Clo/b2b2025.2Clo
- b2b2025Clo: b2b2025Clo/b2b2025Clo
- b2b2101Clo: b2b2101Clo/b2b2101Clo
- b2b2110.2Clo: b2b2110.2Clo/b2b2110.2Clo
- b2b2110Clo: b2b2110Clo/b2b2110Clo
- b2b2153.2Clo: b2b2153.2Clo/b2b2153.2Clo
- b2b2153Clo: b2b2153Clo/b2b2153Clo
- b2b2187.2Clo: b2b2187.2Clo/b2b2187.2Clo
- b2b2187Clo: b2b2187Clo/b2b2187Clo
- b2b2736.2Clo: b2b2736.2Clo/b2b2736.2Clo
- b2b2736Clo: b2b2736Clo/b2b2736Clo
- b2b2739Clo: b2b2739Clo/b2b2739Clo
- b2b2966Clo: b2b2966Clo/b2b2966Clo
- b2b383Clo: b2b383Clo/b2b383Clo
- B9d1: B9d1<tm1a(EUCOMM)Wtsi>/B9d1<tm1a(EUCOMM)Wtsi> PMID:21763481; B9d1<tm1d(EUCOMM)Wtsi>/B9d1<tm1d(EUCOMM)Wtsi> PMID:22179047
- baln3: baln3/baln3
- Bbs1: Bbs1<em1(IMPC)Mbp>/Bbs1<+>
- Bex3: Bex3<em1(IMPC)Mbp>/Bex3<em1(IMPC)Mbp>
- bh (brain hernia): bh/bh
- Bicra: Bicra<em1(IMPC)J>/Bicra<em1(IMPC)J>
- Bld: Bld/Bld<+> PMID:5656921
- Bmi1: Bmi1<tm1.1(KOMP)Vlcg>/Bmi1<tm1.1(KOMP)Vlcg>
- Bmp4: Bmp4<tm1Blh>/Bmp4<+> PMID:9268572; Bmp4<tm2Blh>/Bmp4<+> PMID:16624858; Bmp4<tm1.1Jlch>/Bmp4<tm2Blh> PMID:16624858; 1 more
- Bmp7: Bmp7<tm1Rob>/Bmp7<tm1Rob> PMID:7590254; Bmp7<tm2Rob>/Bmp7<tm4(Bmp4)Rob> PMID:16154126; Bmp7<tm1.2Dgra>/Bmp7<tm1.2Dgra> PMID:19247966
- Bmper: Bmper<tm1Emdr>/Bmper<tm1Emdr>
- Brd4: Brd4<Gt(pGT1.8TM)ST132Nimr>/Brd4<+> PMID:11997514
- Btbd7: Btbd7<em1(IMPC)Ccpcz>/Btbd7<em1(IMPC)Ccpcz>
- C1qtnf1: C1qtnf1<em1(IMPC)Mbp>/C1qtnf1<em1(IMPC)Mbp>
- C1qtnf12: C1qtnf12<em1(IMPC)Mbp>/C1qtnf12<em1(IMPC)Mbp>
- Cand1: Cand1<em1(IMPC)Mbp>/Cand1<+>
- Cap2: Cap2<tm1a(EUCOMM)Wtsi>/Cap2<tm1a(EUCOMM)Wtsi> PMID:26616005
- Capn15: Capn15<tm2d(EUCOMM)Hmgu>/Capn15<tm2d(EUCOMM)Hmgu> PMID:32885237
- Casp3: Casp3<tm1Flv>/Casp3<tm1Flv> PMID:14985318
- Cat3: Cat3<vl>/Cat3<vl> PMID:3209064; Cat3<vl>/Cat3<+> PMID:3209064; Cat3<vao>/Cat3<vao> PMID:3209064; 1 more
- Cat4: Cat4<Apcat1-3>/Cat4<+> PMID:3209064
- Cbs: Cbs<tm1Unc>/Cbs<tm1Unc> PMID:7878023
- Cc2d2a: Cc2d2a<Gt(AA0274)Wtsi>/Cc2d2a<Gt(AA0274)Wtsi> PMID:21725307; Cc2d2a<b2b1035Clo>/Cc2d2a<b2b1035Clo>; Cc2d2a<tm1Asw>/Cc2d2a<tm1Asw> PMID:24947469
- Ccbe1 (collagen and calcium binding EGF domains 1): Ccbe1<em1(IMPC)Mbp>/Ccbe1<+>; Ccbe1<em1(IMPC)Mbp>/Ccbe1<em1(IMPC)Mbp>
- Ccdc186: Ccdc186<em1(IMPC)Mbp>/Ccdc186<+>; Ccdc186<em1(IMPC)Mbp>/Ccdc186<em1(IMPC)Mbp>
- Ccdc198: Ccdc198<em1(IMPC)Ccpcz>/Ccdc198<em1(IMPC)Ccpcz>
- Cdh10: Cdh10<tm2b(KOMP)Wtsi>/Cdh10<tm2b(KOMP)Wtsi>
- Cdk4: Cdk4<tm1b(NCOM)Mfgc>/Cdk4<tm1b(NCOM)Mfgc>
- Cdk5rap2: Cdk5rap2<em1Mama>/Cdk5rap2<em1Mama> PMID:34237032
- Cdkn2a: Cdkn2a<tm1Cjs>/Cdkn2a<tm1Cjs> PMID:11891301; Cdkn2a<tm1Rdp>/Cdkn2a<tm1Rdp> PMID:16620915
- Cds1: Cds1<em1(IMPC)Mbp>/Cds1<em1(IMPC)Mbp>
- Cep135: Cep135<em1(IMPC)J>/Cep135<em1(IMPC)J>
- Cep97: Cep97<tm1.1(KOMP)Vlcg>/Cep97<tm1.1(KOMP)Vlcg>
- Chrna3: Chrna3<tm1Bay>/Chrna3<tm1Bay> PMID:10318955
- Chrnd: Chrnd<em1(IMPC)Mbp>/Chrnd<em1(IMPC)Mbp>
- Chst2: Chst2<em1(IMPC)Mbp>/Chst2<em1(IMPC)Mbp>
- Chsy1: Chsy1<em1(IMPC)Mbp>/Chsy1<em1(IMPC)Mbp>
- Chuk: Chuk<em1(IMPC)Ccpcz>/Chuk<+>
- Clcn1: Clcn1<em1(IMPC)Mbp>/Clcn1<em1(IMPC)Mbp>
- Clcn6: Clcn6<em1(IMPC)Mbp>/Clcn6<em1(IMPC)Mbp>
- Cldn12: Cldn12<tm1.1(KOMP)Vlcg>/Cldn12<tm1.1(KOMP)Vlcg> PMID:31511021
- Cle: Cle/Cle PMID:1511869; Cle/Cle<+> PMID:1511869
- Cm: Cm/+ PMID:1613559; Cm/+ PMID:7283170
- Cnnm2: Cnnm2<tm1.1(KOMP)Vlcg>/Cnnm2<tm1.1(KOMP)Vlcg>
- Cnpy4: Cnpy4<em1(IMPC)Ccpcz>/Cnpy4<em1(IMPC)Ccpcz>
- Cntrl: Cntrl<b2b1468.1Clo>/Cntrl<b2b1468.1Clo>; b2b1468Clo/b2b1468Clo
- Col4a1: Col4a1<ENU911>/Col4a1<+> PMID:17179069; Col4a1<D456>/Col4a1<+> PMID:17179069; Col4a1<deltaex40>/Col4a1<+> PMID:21625620
- Col4a2: Col4a2<ENU415>/Col4a2<+> PMID:17179069; Col4a2<ENU4003>/Col4a2<+> PMID:17179069
- Cox6b1: Cox6b1<em1(IMPC)Tcp>/Cox6b1<em1(IMPC)Tcp>
- Cplane2: Cplane2<b2b2804Clo>/Cplane2<b2b2804Clo>
- crf21: crf21/crf21 PMID:12955145
- crf27: crf27/crf27
- Crim1: Crim1<tm1.1Dpen>/Crim1<tm1.1Dpen> PMID:22511315
- Crkl: Crkl<snoopy>/Crkl<snoopy> PMID:25565927
- Crlf2: Crlf2<em1(IMPC)Mbp>/Crlf2<em1(IMPC)Mbp>
- Cryaa: Cryaa<tm1Wawr>/Cryaa<tm1Wawr> PMID:9023351; Cryaa<Aey7>/Cryaa<Aey7> PMID:11687536; Cryaa<Aey7>/Cryaa<+> PMID:11687536; 2 more
- Cryab: Cryab<tm1.1Ady>/Cryab<tm1.1Ady> PMID:21445271; Cryab<tm1.1Ady>/Cryab<+> PMID:21445271
- Cryba1: Cryba1<Po1>/Cryba1<Po1> PMID:10585769; Cryba1<tm1a(EUCOMM)Hmgu>/Cryba1<tm1a(EUCOMM)Hmgu> PMID:26863613
- Crybb2: Crybb2<tm1Itl>/Crybb2<tm1Itl> PMID:18719080
- Cryga (crystallin, gamma A): Cryga<Tol>/Cryga<+> PMID:7088001
- Crygc: Crygc<Chl3>/Crygc<Chl3> PMID:11773036; Crygc<Lop20>/Crygc<+>; Crygc<Lop20>/Crygc<Lop20>
- Cryge (crystallin, gamma E): Cryge<ns>/Cryge<ns> PMID:1511869; Cryge<Aey1>/Cryge<Aey1> PMID:10932192; Cryge<Elo>/Cryge<+>; 4 more
- Ctnnb1: Ctnnb1<Bfc>/Ctnnb1<+> PMID:21228006
- Cuta: Cuta<em1(IMPC)Mbp>/Cuta<em1(IMPC)Mbp>
- Cxcr4: Cxcr4<em1(IMPC)Mbp>/Cxcr4<+>
- dblr: dblr/dblr PMID:12648495
- Dhcr7: Dhcr7<em1(IMPC)Mbp>/Dhcr7<em1(IMPC)Mbp>; Dhcr7<em1(IMPC)Mbp>/Dhcr7<+>
- Dhrs3: Dhrs3<tm1(NCOM)Mfgc>/Dhrs3<tm1(NCOM)Mfgc> PMID:24733397
- Dhx8: Dhx8<em1(IMPC)Mbp>/Dhx8<+>
- Dlg5: Dlg5<tm1b(EUCOMM)Wtsi>/Dlg5<tm1b(EUCOMM)Wtsi>
- Dlgap1: Dlgap1<em1(IMPC)Tcp>/Dlgap1<em1(IMPC)Tcp>
- Dnah11: Dnah11<b2b1289Clo>/Dnah11<b2b1289Clo>
- Dnajc5g (DnaJ heat shock protein family (Hsp40) member C5 gamma): Dnajc5g<tm1.1(KOMP)Vlcg>/Dnajc5g<tm1.1(KOMP)Vlcg>
- Dnase1l3: Dnase1l3<em1(IMPC)Mbp>/Dnase1l3<em1(IMPC)Mbp>
- Dnm2: Dnm2<b2b2159Clo>/Dnm2<b2b2159Clo>
- Dnmt3b: Dnmt3b<em1(IMPC)Mbp>/Dnmt3b<em1(IMPC)Mbp>
- Dsc1: Dsc1<tm1Dga>/Dsc1<tm1Dga> PMID:11714727
- Dync1li1: Dync1li1<em1(IMPC)Tcp>/Dync1li1<em1(IMPC)Tcp>
- Dync2i2: Dync2i2<tm1Blnw>/Dync2i2<tm1Blnw> PMID:28379358
- Dynll1: Dynll1<Gt(EUCE0287d04)Hmgu>/Dynll1<Gt(EUCE0287d04)Hmgu> PMID:25294941
- Dzip1l: Dzip1l<em1(IMPC)J>/Dzip1l<em1(IMPC)J>
- Eef1d: Eef1d<em1(IMPC)Mbp>/Eef1d<+>
- Egfr: Egfr<Vel>/Egfr<+> PMID:15020428
- Ehd1: Ehd1<tm1.2Haba>/Ehd1<tm1.2Haba> PMID:20359371
- Eo: Eo/Eo<+>
- eob: eob/eob PMID:3149245
- Ep300 (E1A binding protein p300): Ep300<tm1Dli>/Ep300<tm1Dli> PMID:9590171
- Ercc2 (excision repair cross-complementing rodent repair deficiency, complementation group 2): Ercc2<Mhdarco15>/Ercc2<Mhdarco15> PMID:25951169
- exma: exma/exma<+> PMID:11956759
- Extl3: Extl3<em1(IMPC)Mbp>/Extl3<+>
- ey2: ey2/ey2 PMID:17247120
- eyes1: eyes1/eyes1 PMID:12955145
- eyl2: eyl2/eyl2 PMID:16332269
- eyl5: eyl5/eyl5
- eyl7: eyl7/eyl7
- Faf2: Faf2<em1(IMPC)Mbp>/Faf2<+>
- Fam53a: Fam53a<em1(IMPC)Ccpcz>/Fam53a<em1(IMPC)Ccpcz>
- Fanca: Fanca<tm1.1Wong>/Fanca<tm1.1Wong> PMID:12913077; Fanca<tm1Wong>/Fanca<tm1Wong> PMID:12913077
- Fancd2: Fancd2<tm1Hou>/Fancd2<tm1Hou> PMID:12893777; Fancd2<Gt(OST57859)Lex>/Fancd2<Gt(OST57859)Lex> PMID:19217432; Fancd2<em1Tzh>/Fancd2<em1Tzh> PMID:31078270
- Fanci: Fanci<tm1.1Itl>/Fanci<tm1.1Itl> PMID:31219578
- Fat1: Fat1<tm1Cfc>/Fat1<tm1Cfc> PMID:12724416
- Ffar3 (free fatty acid receptor 3): Ffar3<em1(IMPC)Mbp>/Ffar3<em1(IMPC)Mbp>
- Fgd1 (FYVE, RhoGEF and PH domain containing 1): Fgd1<em1(IMPC)Tcp>/Y
- Fgf10: Fgf10<Mhdaaey17>/Fgf10<+> PMID:19407009
- Fgfr1op2: Fgfr1op2<em1(IMPC)Mbp>/Fgfr1op2<+>
- fh: fh/fh PMID:405279
- Fign: Fign<tm1Frk>/Fign<tm1Frk> PMID:11017077; Fign<fi>/Fign<fi>; Fign<tm1Frk>/Fign<fi> PMID:11017077
- Fkbp8: Fkbp8<tm1Tili>/Fkbp8<tm1Tili> PMID:15105374
- Foxc1: Foxc1<hith>/Foxc1<hith> PMID:17715063
- Foxe3: Foxe3<dyl>/Foxe3<dyl> PMID:109409; Foxe3<tm1Mjam>/Foxe3<tm1Mjam> PMID:16199865; Foxe3<em1(IMPC)Mbp>/Foxe3<em1(IMPC)Mbp>
- Foxn3: Foxn3<Gt(XE749)Byg>/Foxn3<Gt(XE749)Byg> PMID:20691664
- Fras1: Fras1<bl>/Fras1<bl>
- Frem1: Frem1<crf11>/Frem1<crf11> PMID:12955145; Frem1<eyes2>/Frem1<eyes2> PMID:23221805
- Frem2 (Fras1 related extracellular matrix protein 2): Frem2<my-F11>/Frem2<my-F11> PMID:16087869; Frem2<ne>/Frem2<ne>; Frem2<b2b3270Clo>/Frem2<b2b3270Clo>
- Frs2: Frs2<tm1Schl>/Frs2<tm1Schl> PMID:15569927
- Fsd2 (fibronectin type III and SPRY domain containing 2): Fsd2<em1(IMPC)Mbp>/Fsd2<em1(IMPC)Mbp>
- Ftx: Ftx<tm1.1Oka>/Ftx<tm1.1Oka> PMID:30237402; Ftx<tm1.1Oka>/Ftx<+> PMID:30237402
- Fuz (fuzzy planar cell polarity protein): Fuz<Gt(AN0439)Wtsi>/Fuz<Gt(AN0439)Wtsi> PMID:19877275
- Gapvd1: Gapvd1<em1(IMPC)Mbp>/Gapvd1<+>
- Gas1: Gas1<tm1Fan>/Gas1<tm1Fan> PMID:11456441
- Gena165: Gena165/Gena165<+>
- Gins4: Gins4<tm1b(EUCOMM)Hmgu>/Gins4<+>
- Gipc3: Gipc3<tm1b(KOMP)Wtsi>/Gipc3<tm1b(KOMP)Wtsi>
- Gja8: Gja8<tm1Paul>/Gja8<tm1Paul> PMID:9813099; Gja8<tm1(Gja3)Tww>/Gja8<tm1(Gja3)Tww> PMID:11786642; Gja8<dcm>/Gja8<dcm> PMID:15253273; 8 more
- Gje1: Gje1<Mhdaaey12>/Gje1<+>; Gje1<Mhdaaey12>/Gje1<+> PMID:18385072; Gje1<Mhdaaey12>/Gje1<Mhdaaey12> PMID:18385072
- Gli3: Gli3<TgBR>/Gli3<TgBR> PMID:12112872; Gli3<Xt>/Gli3<Xt> PMID:6049666
- Gna15: Gna15<em1(IMPC)Mbp>/Gna15<em1(IMPC)Mbp>
- Gne: Gne<em1(IMPC)Mbp>/Gne<+>
- Gnpat: Gnpat<tm1Just>/Gnpat<tm1Just> PMID:12874108
- Gp2: Gp2<em1(IMPC)Mbp>/Gp2<em1(IMPC)Mbp>
- Gpatch3: Gpatch3<em1(IMPC)Mbp>/Gpatch3<em1(IMPC)Mbp>
- Grip1: Grip1<eb>/Grip1<eb> PMID:10974668; Grip1<eb>/Grip1<eb>
- Grm3: Grm3<tm1b(KOMP)Wtsi>/Grm3<tm1b(KOMP)Wtsi>
- Grtp1: Grtp1<tm1b(EUCOMM)Hmgu>/Grtp1<tm1b(EUCOMM)Hmgu>
- Gsdma3: Gsdma3<M1Btlr>/Gsdma3<+>; Gsdma3<M1Btlr>/Gsdma3<M1Btlr>
- Hacd1 (3-hydroxyacyl-CoA dehydratase 1): Hacd1<em1(IMPC)Mbp>/Hacd1<em1(IMPC)Mbp>
- Hacd3: Hacd3<em1(IMPC)Mbp>/Hacd3<em1(IMPC)Mbp>
- Hectd1: Hectd1<opm>/Hectd1<opm> PMID:17442300; Hectd1<Gt(XC266)Byg>/Hectd1<Gt(XC266)Byg> PMID:17442300
- Hesx1: Hesx1<tm1Icar>/Hesx1<tm1Icar> PMID:9620767; Hesx1<tm1Icar>/Hesx1<tm1Icar> PMID:22007134; Hesx1<tm1(cre)Jpmb>/Hesx1<tm1(cre)Jpmb> PMID:17360769; 7 more
- Hhat: Hhat<Tg(TFAP2A-cre)1Will>/Hhat<Tg(TFAP2A-cre)1Will> PMID:23055936
- Hip1: Hip1<tm3Tsr>/Hip1<tm3Tsr> PMID:14998932; Hip1<tm4Tsr>/Hip1<+> PMID:19647224
- Hmox1: Hmox1<em1(IMPC)Mbp>/Hmox1<+>
- Hmx1: Hmx1<dmbo>/Hmx1<dmbo> PMID:19379485
- Hsf4 (heat shock transcription factor 4): Hsf4<ldis1>/Hsf4<ldis1> PMID:15343150; Hsf4<tm1Miv>/Hsf4<tm1Miv> PMID:15593327
- Hspg2: Hspg2<tm1Rdgr>/Hspg2<tm1Rdgr> PMID:17213231
- Iac: Iac/Iac<+> PMID:3209064
- Id3: Id3<em1(IMPC)Mbp>/Id3<em1(IMPC)Mbp>
- Idc: Idc/Idc<+> PMID:3209064
- Ift54 (intraflagellar transport 54): Traf3ip1<Gt(RRJ005)Byg>/Traf3ip1<Gt(RRJ005)Byg> PMID:21945076
- Il25: Il25<em1(IMPC)Mbp>/Il25<em1(IMPC)Mbp>
- Inpp5e: Inpp5e<m1Tc>/Inpp5e<m1Tc> PMID:22384391; Inpp5e<tm1.1(KOMP)Vlcg>/Inpp5e<tm1.1(KOMP)Vlcg>
- Ints15: Ints15<em2Takas>/Ints15<+> PMID:36851842
- Intu: Intu<tm1.2Aliu>/Intu<tm1.2Aliu> PMID:20067783
- Jade3: Jade3<em1(IMPC)Tcp>/Jade3<em1(IMPC)Tcp>
- Jag1: Jag1<Ndr>/Jag1<Ndr> PMID:29162437
- jrc: jrc/jrc PMID:11474208
- Kat6b: Kat6b<Gt(pKC199)1Pgr>/Kat6b<Gt(pKC199)1Pgr> PMID:10821753
- Katnb1: Katnb1<tm1a(EUCOMM)Hmgu>/Katnb1<tm1a(EUCOMM)Hmgu> PMID:25521379
- Kbtbd12: Kbtbd12<em1(IMPC)Mbp>/Kbtbd12<em1(IMPC)Mbp>
- Kdg4: Mrps36<em1(IMPC)Bay>/Mrps36<em1(IMPC)Bay>
- Kif7 (kinesin family member 7): Kif7<tm1Lex>/Kif7<tm1Lex> PMID:19592253; Kif7<b2b2254Clo>/Kif7<b2b2254Clo>
- Kirrel1: Kirrel1<em1(IMPC)Mbp>/Kirrel1<+>; Kirrel1<em1(IMPC)Mbp>/Kirrel1<em1(IMPC)Mbp>
- Klk13: Klk13<em1(IMPC)Ccpcz>/Klk13<em1(IMPC)Ccpcz>
- Krt14 (keratin 14): Krt14<tm1.1(KOMP)Vlcg>/Krt14<tm1.1(KOMP)Vlcg>
- Lama5: Lama5<b2b2966.1Clo>/Lama5<b2b2966.1Clo>
- Lcl: Lcl/Lcl PMID:11929848
- Ldaf1: Ldaf1<em1(IMPC)Kmpc>/Ldaf1<em1(IMPC)Kmpc>
- lg: lg<St>/lg<St>
- Lgi4: Lgi4<tm1.1(KOMP)Vlcg>/Lgi4<tm1.1(KOMP)Vlcg>
- Lgr4 (leucine-rich repeat-containing G protein-coupled receptor 4): Lgr4<Gt(LST020)Byg>/Lgr4<Gt(LST020)Byg> PMID:18424556
- Lhfpl6: Lhfpl6<em1(IMPC)Mbp>/Lhfpl6<em1(IMPC)Mbp>
- Lim2: Lim2<To3>/Lim2<To3> PMID:8812411
- Lmx1b: Lmx1b<tm1Rjo>/Lmx1b<tm1Rjo> PMID:10660670; Lmx1b<tm1Rjo>/Lmx1b<tm1Rjo> PMID:20568247
- Lrp1: Lrp1<tm1.1(KOMP)Wtsi>/Lrp1<tm1.1(KOMP)Wtsi>
- Lrp2: Lrp2<tm1Her>/Lrp2<tm1Her> PMID:8710893; Lrp2<b2b2671Clo>/Lrp2<b2b2671Clo>
- Lrp6: Lrp6<Cd>/Lrp6<Cd> PMID:5893447; Lrp6<tm1.2Cjz>/Lrp6<tm1.2Cjz> PMID:19653321; Lrp6<tm1.2Cjz>/Lrp6<Gt(Ex187)Byg> PMID:19653321
- Luc7l: Luc7l<em1(IMPC)Mbp>/Luc7l<em1(IMPC)Mbp>
- Mab21l1: Mab21l1<tm1Nao>/Mab21l1<tm1Nao> PMID:12642482; Mab21l1<em1Drf>/Mab21l1<em1Drf> PMID:36413568
- Mab21l2: Mab21l2<em1(IMPC)Mbp>/Mab21l2<+>
- Maf: Maf<tm1Glm>/Maf<tm1Glm> PMID:10097114; Maf<Ofl>/Maf<Ofl> PMID:12620964; Maf<em1(IMPC)Mbp>/Maf<+>; 1 more
- Map3k1 (mitogen-activated protein kinase kinase kinase 1): Map3k1<goya>/Map3k1<goya> PMID:26542706
- Mark4: Mark4<em1(IMPC)Mbp>/Mark4<em1(IMPC)Mbp>
- Mcl1: Mcl1<em1(IMPC)Mbp>/Mcl1<+>
- Mcph1: Mcph1<tm1a(EUCOMM)Wtsi>/Mcph1<tm1a(EUCOMM)Wtsi> PMID:24652767
- Mcts1: Mcts1<em1(IMPC)Mbp>/Mcts1<em1(IMPC)Mbp>
- Med13l: Med13l<em1(IMPC)Mbp>/Med13l<em1(IMPC)Mbp>
- Megf8: Megf8<b2b1702.2Clo>/Megf8<b2b1702.2Clo>; b2b1702Clo/b2b1702Clo
- Meis1: Meis1<tm2.1Mtor>/Meis1<tm2.1Mtor> PMID:25363539; Meis1<tm3.1(cre/ERT2)Mtor>/Meis1<tm3.1(cre/ERT2)Mtor> PMID:25363539; Meis1<tm1Mtor>/Meis1<tm1Mtor> PMID:25363539
- Meis3: Meis3<tm1b(EUCOMM)Hmgu>/Meis3<tm1b(EUCOMM)Hmgu>
- Mfsd2a (MFSD2 lysolipid transporter A, lysophospholipid): Mfsd2a<tm1Dls>/Mfsd2a<tm1Dls> PMID:27008858
- MGI:3641657: Gm10800<em1(IMPC)Mbp>/Gm10800<em1(IMPC)Mbp>
- Mical2: Mical2<em1(IMPC)Tcp>/Mical2<em1(IMPC)Tcp>
- Mink1: Mink1<em1(IMPC)Tcp>/Mink1<em1(IMPC)Tcp>
- Mip: Mip<Cat-Lop>/Mip<Cat-Lop> PMID:7333462; Mip<Cat-Lop>/Mip<+> PMID:7333462; Mip<Cat-Tohm>/Mip<Cat-Tohm> PMID:12676560; 1 more
- Mitf: Mitf<Mi-Crc>/Mitf<Mi-Crc>; Mitf<Mi-wh>/Mitf<mi-x>; Mitf<mi-enu5>/Mitf<mi-enu5> PMID:15081122; 18 more
- Mks1: Mks1<hlb614>/Mks1<hlb614> PMID:21045211; Mks1<tm1a(EUCOMM)Wtsi>/Mks1<tm1a(EUCOMM)Wtsi> PMID:23454480
- Mllt10: Mllt10<em1(IMPC)Mbp>/Mllt10<em1(IMPC)Mbp>; Mllt10<em1(IMPC)Mbp>/Mllt10<+>
- Mmachc (methylmalonic aciduria cblC type, with homocystinuria): Mmachc<tm1.1(NCOM)Mfgc>/Mmachc<tm1.1(NCOM)Mfgc> PMID:32941884
- Morc4: Morc4<em1(IMPC)Mbp>/Y
- Mp: Mp/Mp<+> PMID:24348270; Mp/Mp PMID:24348270
- Ms4a4a: Ms4a4a<em1(IMPC)Mbp>/Ms4a4a<em1(IMPC)Mbp>
- Msx2 (msh homeobox 2): Msx2<tm1Rilm>/Msx2<tm1Rilm> PMID:22503753; Msx2<m1Btlr>/Msx2<m1Btlr>
- Mtf1: Mtf1<tm1b(KOMP)Wtsi>/Mtf1<tm1b(KOMP)Wtsi>
- Mthfd2: Mthfd2<tm1b(EUCOMM)Wtsi>/Mthfd2<tm1b(EUCOMM)Wtsi>
- Mut1488: Mut1488/Mut1488<+>
- Mut579: Mut579/Mut579<+>
- Muts1/14: Muts1/14/Muts1/14<+>; Muts1/14/Muts1/14
- Mvk: Mvk<em1(IMPC)Tcp>/Mvk<+>
- Myo10: Myo10<m1J>/Myo10<m1J> PMID:29229982; Myo10<tm1d(KOMP)Wtsi>/Myo10<tm1d(KOMP)Wtsi> PMID:29229982
- Naa10: Naa10<em1(IMPC)Mbp>/Naa10<em1(IMPC)Mbp>
- Nat2: Nat2<tm1Esim>/Nat2<+> PMID:17487534
- Nav3: Nav3<em1(IMPC)Mbp>/Nav3<em1(IMPC)Mbp>
- Ndst1: Ndst1<tm1.1Grob>/Ndst1<tm1.1Grob> PMID:16020517
- Nectin1: Nectin1<tm1Ytk>/Nectin1<tm1Ytk> PMID:15728677; Nectin1<tm1Mjd>/Nectin1<tm1Mjd> PMID:18703497
- Nectin3: Nectin3<tm1Ytk>/Nectin3<tm1Ytk> PMID:15728677; Nectin3<tm1Ytk>/Nectin3<tm1Ytk> PMID:21769484
- Nf1: Nf1<tm1Fcr>/Nf1<tm1Fcr> PMID:7926784; Nf1<tm1Fcr>/Nf1<tm1.1Par> PMID:11297510
- Nkiras1: Nkiras1<em1(IMPC)Ccpcz>/Nkiras1<em1(IMPC)Ccpcz>
- Nlrp1a: Nlrp1a<em1(IMPC)Mbp>/Nlrp1a<em1(IMPC)Mbp>
- nmf131: nmf131/nmf131
- Nmnat2: Nmnat2<em1(IMPC)Mbp>/Nmnat2<em1(IMPC)Mbp>; Nmnat2<em1(IMPC)Mbp>/Nmnat2<+>
- Nosip: Nosip<Gt(OST138992)Lex>/Nosip<Gt(OST138992)Lex> PMID:25546391
- Notch2: Notch2<tm1Grid>/Notch2<tm1Grid> PMID:11171333
- Npas2: Npas2<em1(IMPC)Mbp>/Npas2<em1(IMPC)Mbp>
- Nprl2: Nprl2<tm1.2Bpt>/Nprl2<tm1.2Bpt> PMID:26166573
- nse2: nse2/nse2 PMID:12955145
- Ods: Ods<Tg(Dct-Tyr)1220Ove>/Ods<Tg(Dct-Tyr)1220Ove> PMID:11101852
- oe: oe/oe
- Oprl1 (opioid receptor-like 1): Oprl1<em1(IMPC)Mbp>/Oprl1<em1(IMPC)Mbp>
- Otx2: Otx2<tm1Sia>/Otx2<+> PMID:7590242; Otx2<tm12.1Asim>/Otx2<tm12.1Asim> PMID:24234651
- Pah: Pah<m1Btlr>/Pah<m1Btlr>; Pah<em1(IMPC)Tcp>/Pah<em1(IMPC)Tcp>; Pah<em1Skym>/Pah<em1Skym> PMID:33790381
- Parp1: Parp1<em1(IMPC)Ccpcz>/Parp1<em1(IMPC)Ccpcz>
- Pax6: Pax6<Sey>/Pax6<+> PMID:11481423; Pax6<Coop>/Pax6<+> PMID:11062307; Pax6<Sey-Dey>/Pax6<+> PMID:103464; 29 more
- Pcbd1: Pcbd1<tm1Grc>/Pcbd1<tm1Grc> PMID:12011081
- Pccb: Pccb<tm1.1(KOMP)Vlcg>/Pccb<tm1.1(KOMP)Vlcg>
- Pcgf3: Pcgf3<em1(IMPC)Bay>/Pcgf3<em1(IMPC)Bay>
- Pcnt: Pcnt<Gt(RRU388)Byg>/Pcnt<Gt(RRU388)Byg> PMID:25220058; Pcnt<em1(IMPC)Mbp>/Pcnt<em1(IMPC)Mbp>
- Pcs1: Pcs1/Pcs1<+> PMID:3209064
- Pdcd6ip (programmed cell death 6 interacting protein): Pdcd6ip<em1(IMPC)Mbp>/Pdcd6ip<em1(IMPC)Mbp>
- Pdcd7: Pdcd7<em1(IMPC)Mbp>/Pdcd7<+>
- Pde11a: Pde11a<em1(IMPC)Mbp>/Pde11a<em1(IMPC)Mbp>
- Pdgfb: Pdgfb<tm3.1Cbet>/Pdgfb<tm3.1Cbet> PMID:12897053
- Pdk2: Pdk2<em1(IMPC)Mbp>/Pdk2<em1(IMPC)Mbp>
- Pex19 (peroxisomal biogenesis factor 19): Pex19<em1(IMPC)Bay>/Pex19<em1(IMPC)Bay>
- Pex6: Pex6<em1(IMPC)Tcp>/Pex6<em1(IMPC)Tcp>; Pex6<em1(IMPC)Bay>/Pex6<em1(IMPC)Bay>
- Pfas: Pfas<Sofa>/Pfas<+> PMID:26234751; Pfas<Sofa-2J>/Pfas<+> PMID:26234751; Pfas<Sofa-3J>/Pfas<+> PMID:26234751; 2 more
- Pgap1: Pgap1<oto>/Pgap1<oto> PMID:10529425
- Pgap2: Pgap2<clpex>/Pgap2<tm1a(EUCOMM)Wtsi> PMID:31232685
- Phgdh: Phgdh<tm1b(KOMP)Wtsi>/Phgdh<tm1b(KOMP)Wtsi>
- Pign: Pign<m1Nisw>/Pign<m1Nisw>
- Pigv: Pigv<b2b2859Clo>/Pigv<b2b2859Clo>
- Pitx2: Pitx2<tm1Sac>/Pitx2<+> PMID:10498698; Pitx2<tm2Sac>/Pitx2<tm2Sac> PMID:10498698; Pitx2<tm2Sac>/Pitx2<+> PMID:10498698
- Pitx3: Pitx3<ak>/Pitx3<ak> PMID:4970465; Pitx3<eyl>/Pitx3<eyl> PMID:20033184
- Pja1: Pja1<em1(IMPC)Mbp>/Pja1<em1(IMPC)Mbp>; Pja1<em1(IMPC)Mbp>/Y
- Pla2g2f: Pla2g2f<em1(IMPC)Ccpcz>/Pla2g2f<em1(IMPC)Ccpcz>
- Plcb1: Plcb1<em1(IMPC)Mbp>/Plcb1<+>
- Pnkp: Pnkp<em1(IMPC)Mbp>/Pnkp<+>
- Pole2: Pole2<em1(IMPC)Mbp>/Pole2<+>
- Ppia: Ppia<em1(IMPC)Mbp>/Ppia<em1(IMPC)Mbp>
- Ppil1: Ppil1<em1(IMPC)Mbp>/Ppil1<+>
- Ppp1r13l: Ppp1r13l<woe2>/Ppp1r13l<woe2> PMID:22928477
- Prcp (prolylcarboxypeptidase (angiotensinase C)): Prcp<em1(IMPC)Mbp>/Prcp<em1(IMPC)Mbp>
- Prdm4: Prdm4<tm1b(EUCOMM)Hmgu>/Prdm4<tm1b(EUCOMM)Hmgu>
- Psph: Psph<tm1.1(KOMP)Vlcg>/Psph<tm1.1(KOMP)Vlcg>
- Ptp4a1 (protein tyrosine phosphatase 4a1): Ptp4a1<em2(IMPC)Tcp>/Ptp4a1<em2(IMPC)Tcp>
- Ptp4a3 (protein tyrosine phosphatase 4a3): Ptp4a3<em1(IMPC)Mbp>/Ptp4a3<em1(IMPC)Mbp>
- Pvrig (poliovirus receptor related immunoglobulin domain containing): Pvrig<em1(IMPC)Mbp>/Pvrig<em1(IMPC)Mbp>
- Pxdn: Pxdn<mhdakta048>/Pxdn<mhdakta048> PMID:24895407
- Pygo2: Pygo2<tm1.2Xdai>/Pygo2<tm1.2Xdai> PMID:17458864; Pygo2<tm1b(EUCOMM)Wtsi>/Pygo2<tm1b(EUCOMM)Wtsi>
- Qsox1: Qsox1<b2b2673Clo>/Qsox1<b2b2673Clo>
- Rab11fip2: Rab11fip2<em1(IMPC)Mbp>/Rab11fip2<em1(IMPC)Mbp>
- Rab18: Rab18<m1Hongc>/Rab18<m1Hongc> PMID:25779931
- Rac1: Rac1<em1(IMPC)Mbp>/Rac1<+>
- Ranbp1: Ranbp1<Gt(S17-6E1)1.1Sor>/Ranbp1<Gt(S17-6E1)1.1Sor> PMID:25452572
- Rax (retina and anterior neural fold homeobox): Rax<ey1>/Rax<ey1> PMID:17247120; Rax<tm1.1(rTA,tetO-cre)Lan>/? PMID:23209739
- Rb1cc1: Rb1cc1<em1(IMPC)Mbp>/Rb1cc1<em1(IMPC)Mbp>
- Rbm22: Rbm22<em1(IMPC)Mbp>/Rbm22<+>
- Rela: Rela<tm1.1Gho>/Rela<tm1.1Gho> PMID:18408078
- Rere: Rere<eyes3>/Rere<eyes3> PMID:23451234; Rere<eyes3>/Rere<om> PMID:23451234
- Rexo1 (REX1, RNA exonuclease 1): Rexo1<em1(IMPC)J>/Rexo1<em1(IMPC)J>
- Rgl1: Rgl1<em1(IMPC)Mbp>/Rgl1<em1(IMPC)Mbp>
- Rgsc1152: Rgsc1152/Rgsc1152<+>
- Rgsc1159: Rgsc1159/Rgsc1159<+>
- Rgsc1371: Rgsc1371/Rgsc1371<+>
- Rgsc1465: Rgsc1465/Rgsc1465<+>
- Rgsc258: Rgsc258/Rgsc258<+>
- Rgsc300: Rgsc300/Rgsc300<+>
- Rgsc301: Rgsc301/Rgsc301<+>
- Rgsc657: Rgsc657/Rgsc657<+>
- Rgsc834: Rgsc834/Rgsc834<+>
- Rgsc976: Rgsc976/Rgsc976<+>
- Rnf168 (ring finger protein 168): Rnf168<tm2b(EUCOMM)Hmgu>/Rnf168<tm2b(EUCOMM)Hmgu>
- Rpgrip1l: Rpgrip1l<tm1Urt>/Rpgrip1l<tm1Urt> PMID:17553904
- Rps7: Rps7<Zma>/Rps7<+> PMID:23382688
- Rtl5: Rtl5<em1(IMPC)Mbp>/Y
- Ryk: Ryk<tm1Stac>/Ryk<tm1Stac> PMID:10932185
- Scrib: Scrib<Crc>/Scrib<Crc> PMID:10862153
- Scx: Scx<tm1.1(KOMP)Vlcg>/Scx<tm1.1(KOMP)Vlcg>
- Sdr9c7: Sdr9c7<em1(IMPC)Mbp>/Sdr9c7<em1(IMPC)Mbp>; Sdr9c7<em1(IMPC)Mbp>/Sdr9c7<+>
- Sfmbt2: Sfmbt2<em1(IMPC)Mbp>/Sfmbt2<+>
- Sfn: Sfn<Er>/Sfn<Er> PMID:479550; Sfn<Er>/Sfn<Er> PMID:6746880
- Sh3yl1: Sh3yl1<em1(IMPC)Mbp>/Sh3yl1<em1(IMPC)Mbp>
- Shh: Shh<tm1.1Rseg>/Shh<tm1.1Rseg> PMID:19287388; Shh<tm1Amc>/Shh<tm1.1Rseg> PMID:19287388
- Shroom3 (shroom family member 3): Shroom3<em1(IMPC)Bay>/Shroom3<em1(IMPC)Bay>
- Sipa1l3: Sipa1l3<Gt(EUCE0020a11)Hmgu>/Sipa1l3<Gt(EUCE0020a11)Hmgu> PMID:26231217
- Sirt1: Sirt1<tm1Fwa>/Sirt1<tm1Fwa> PMID:12960381; Sirt1<tm1Mcby>/Sirt1<tm1Mcby> PMID:12482959
- Slc12a5: Slc12a5<em1(IMPC)Mbp>/Slc12a5<em1(IMPC)Mbp>
- Slc40a1: Slc40a1<ffe>/Slc40a1<ffe> PMID:17289807
- Slc4a8: Slc4a8<em1(IMPC)Mbp>/Slc4a8<em1(IMPC)Mbp>
- Slit2: Slit2<em1(IMPC)Mbp>/Slit2<+>
- Slx4: Slx4<tm1a(EUCOMM)Wtsi>/Slx4<tm1a(EUCOMM)Wtsi> PMID:21240276
- Smg9: Smg9<em1(IMPC)J>/Smg9<em1(IMPC)J> PMID:27018474
- Smoc1: Smoc1<Tn(sb-lacZ,GFP)IR3.PV384Jtak>/Smoc1<Tn(sb-lacZ,GFP)IR3.PV384Jtak> PMID:21194678
- Snx3: Snx3<tm1.1(KOMP)Vlcg>/Snx3<tm1.1(KOMP)Vlcg>
- Sox1: Sox1<tm1Vep>/Sox1<tm1Vep> PMID:9512512; Sox1<tm2Vep>/Sox1<tm2Vep> PMID:15882093
- Sox11: Sox11<tm1.2Vlf>/Sox11<tm1.2Vlf> PMID:20596238
- Sox14: Sox14<em1(IMPC)Ccpcz>/Sox14<+>; Sox14<em1(IMPC)Ccpcz>/Sox14<em1(IMPC)Ccpcz>
- Sox2 (SRY (sex determining region Y)-box 2): Sox2<tm1Lpev>/Sox2<tm3Lpev> PMID:16651659; Sox2<tm1Lpev>/Sox2<tm4Lpev> PMID:16651659; Sox2<tm1Lpev>/Sox2<tm4Lpev> PMID:23638914
- Spns2: Spns2<tm1a(KOMP)Wtsi>/Spns2<tm1a(KOMP)Wtsi> PMID:24652767
- Sppl3: Sppl3<em1(IMPC)Bay>/Sppl3<em1(IMPC)Bay>
- Spred3: Spred3<em1(IMPC)Tcp>/Spred3<+>
- Sptan1: Sptan1<em1(IMPC)Mbp>/Sptan1<+>
- Ssr1: Ssr1<em1(IMPC)Mbp>/Ssr1<+>
- Stag1: Stag1<em1(IMPC)Mbp>/Stag1<em1(IMPC)Mbp>; Stag1<em1(IMPC)Mbp>/Stag1<+>
- Stim1: Stim1<em1(IMPC)Mbp>/Stim1<+>; Stim1<em1(IMPC)Mbp>/Stim1<em1(IMPC)Mbp>
- Stk35: Stk35<tm1Kll>/Stk35<tm1Kll> PMID:29970477
- Stol: Stol<1Jrt>/Y; Stol<1Jrt>/Stol<1Jrt>
- Stra6: Stra6<tm1Nbg>/Stra6<tm1Nbg> PMID:22467576
- Szt2: Szt2<em1(IMPC)Bay>/Szt2<em1(IMPC)Bay>
- Tacstd2: Tacstd2<em1(IMPC)Mbp>/Tacstd2<em1(IMPC)Mbp>
- Tagap1: Tagap1<em1(IMPC)Tcp>/Tagap1<+>
- Tbc1d20 (TBC1 domain family, member 20): Tbc1d20<bs>/Tbc1d20<bs> PMID:6863898
- Tbc1d32 (TBC1 domain family, member 32): Tbc1d32<b2b2596Clo>/Tbc1d32<b2b2596Clo>
- Tbx1: Tbx1<em1(IMPC)Mbp>/Tbx1<+>
- Tbx3: Tbx3<em1(IMPC)Mbp>/Tbx3<+>
- Tcf21 (transcription factor 21): Tcf21<em1(IMPC)Mbp>/Tcf21<+>; Tcf21<em1(IMPC)Mbp>/Tcf21<em1(IMPC)Mbp>
- Tcm: Tcm/Tcm PMID:3209064; Tcm/Tcm<+> PMID:3209064; Tcm/Tcm PMID:16104381
- Tctn2: Tctn2<tm1.1Reit>/Tctn2<tm1.1Reit> PMID:21565611
- Tdo2: Tdo2<tm1b(KOMP)Mbp>/Tdo2<tm1b(KOMP)Mbp>
- Tgfa: Tgfa<tm1Unc>/Tgfa<tm1Unc> PMID:8477445; Tgfa<wa1>/Tgfa<wa1> PMID:13358719
- Tgfbr3: Tgfbr3<em1(IMPC)Mbp>/Tgfbr3<+>
- Thbs1: Thbs1<tm1Hyn>/Thbs1<tm1Hyn> PMID:19700744
- tirs: tirs/tirs
- Tkt: Tkt<tm1Jpi>/Tkt<+> PMID:12167708
- Tmc7: Tmc7<em1(IMPC)Mbp>/Tmc7<em1(IMPC)Mbp>
- Tmem107: Tmem107<schlei>/Tmem107<schlei> PMID:22698544; Tmem107<tm1Lex>/Tmem107<tm1Lex> PMID:28954202
- Tmem209: Tmem209<em1(IMPC)Tcp>/Tmem209<em1(IMPC)Tcp>
- Tmem231: Tmem231<Gt(OST335874)Lex>/Tmem231<Gt(OST335874)Lex> PMID:22179047
- Tmem38b: Tmem38b<em1(IMPC)Mbp>/Tmem38b<em1(IMPC)Mbp>
- tmgc36: tmgc36/tmgc36
- Togaram1 (TOG array regulator of axonemal microtubules 1): Togaram1<em1(IMPC)J>/Togaram1<em1(IMPC)J>
- Top2a: Top2a<em2(IMPC)Tcp>/Top2a<+>
- Tprg1: Tprg1<em1(IMPC)Mbp>/Tprg1<em1(IMPC)Mbp>
- Trak2: Trak2<em1(IMPC)Mbp>/Trak2<em1(IMPC)Mbp>
- Trappc10: Trappc10<b2b2613Clo>/Trappc10<b2b2613Clo>
- Trp53bp2: Trp53bp2<tm1Xlu>/Trp53bp2<tm1Xlu> PMID:27447114
- Trpm3: Trpm3<em1Alsh>/Trpm3<em1Alsh> PMID:33484482; Trpm3<em1Alsh>/Trpm3<tm1Lex> PMID:33484482; Trpm3<tm1Lex>/Trpm3<tm1Lex> PMID:33484482
- Twsg1 (twisted gastrulation BMP signaling modulator 1): Twsg1<tm1.1Mboc>/Twsg1<tm1.1Mboc> PMID:15013800
- Ubl7: Ubl7<em1(IMPC)Tcp>/Ubl7<em1(IMPC)Tcp>
- Ugt1a6b: Ugt1a6b<em1(IMPC)Bay>/Ugt1a6b<em1(IMPC)Bay>
- Vangl2 (VANGL planar cell polarity 2): Vangl2<em1(IMPC)Mbp>/Vangl2<+>
- Vax2: Vax2<tm1Grl>/Vax2<tm1Grl> PMID:11830578
- Vcan: Vcan<em2(IMPC)Mbp>/Vcan<+>
- Vps26c: Vps26c<em1(IMPC)J>/Vps26c<em1(IMPC)J>
- Vsx2: Vsx2<or-J>/Vsx2<or-J> PMID:827941; Vsx2<or-2J>/Vsx2<or-2J>; Vsx2<or>/Vsx2<or> PMID:13994395; 4 more
- Vwc2l: Vwc2l<em1(IMPC)Mbp>/Vwc2l<em1(IMPC)Mbp>
- Wdr62: Wdr62<em1(IMPC)Tcp>/Wdr62<em1(IMPC)Tcp>
- Xpo4 (exportin 4): Xpo4<em1(IMPC)Tcp>/Xpo4<+>
- Xpo5: Xpo5<em1(IMPC)Mbp>/Xpo5<+>
- Zbed3: Zbed3<em1(IMPC)Mbp>/Zbed3<em1(IMPC)Mbp>
- Zc3h12b (zinc finger CCCH-type containing 12B): Zc3h12b<em1(IMPC)Tcp>/Zc3h12b<em1(IMPC)Tcp>
- Zfp366: Zfp366<b2b2834Clo>/Zfp366<b2b2834Clo>
- Zic5: Zic5<tm1Sia>/Zic5<tm1Sia> PMID:15736266
- Zscan10: Zscan10<Gt(285B6)1.1Cmhd>/Zscan10<Gt(285B6)1.1Cmhd> PMID:25111779

Further genes annotated to more specific terms (1):
- Prss56 (serine protease 56)
